Organism: Homo sapiens
Source: Human Phenotype Ontology gene annotations

Genes with this phenotype in their diseases (3):
- DAW1 (dynein assembly factor with WD repeats 1): ciliary dyskinesia, primary, 52 (OMIM:620570, 1/6)
- TBX5 (T-box transcription factor 5): Holt-Oram syndrome (OMIM:142900, 1/1)
- KDM6B (lysine demethylase 6B): neurodevelopmental disorder with coarse facies and mild distal skeletal abnormalities (OMIM:618505, 1/1)

Phenotype: Sinus venosus atrial septal defect
An interatrial communication caused by a deficiency of the common wall between the superior vena cava (SVC) and the right-sided pulmonary veins. SVASD is commonly associated with anomalous pulmonary venous connection (APVC) of some or all of the pulmonary veins, which produces additional left-to-right shunting.
Identifier: HP:0011567
Parent terms: is a Atrial septal defect
